methylation-dependent protein binding (GO:0140034)
Danio rerio, FishEnrichr library GO Molecular Function 2018

Set type: genes annotated to a Gene Ontology molecular function

Genes (22):
uhrf1 kdm5bb glyr1 kdm4c kdm4ab kdm4b phf2 kdm4aa jarid2a lrwd1 phf8 phf19 jarid2b sgf29 msh6 rag2 tdrd3 phf1 mtf2 kdm5c rrp8 kdm5ba
